Organism: Homo sapiens
Source: miEAA, NPInter mature

microRNAs (10):
- hsa-miR-1276
- hsa-miR-146a-3p
- hsa-miR-221-3p
- hsa-miR-4283
- hsa-miR-4300
- hsa-miR-4330
- hsa-miR-504-5p
- hsa-miR-629-3p
- hsa-miR-760
- hsa-miR-920

microRNA set: HIST1H2AC
